Relations of Homo sapiens GYS2 in curated interaction databases, through Pathway Commons

GYS2 interacts with GABARAP (IntAct) [PMID 20562859]; GYG2 (BioGRID) [PMID 21988832, 33961781]; HNF4A (BIND) [PMID 14988562]; JUN (IntAct) [PMID 25609649]; KIF20A (BioGRID) [PMID 31586073]; MDM2 (BioGRID) [PMID 30584071]; PPP1CA (IntAct/BioGRID) [PMID 26186194, 28514442]; PPP1R3B (BioGRID) [PMID 26186194]; PPP1R3C (IntAct/BioGRID) [PMID 26186194, 28514442]; STBD1 (IntAct/BioGRID) [PMID 26186194, 28514442]; TNFRSF1A (BioGRID) [PMID 21988832]; TP53 (BioGRID) [PMID 30584071].